# cellular lipid biosynthetic process (GO:0097384)

Organism: Saccharomyces cerevisiae
Source: YeastEnrichr library GO Biological Process 2018
Set type: genes annotated to a Gene Ontology biological process

Genes (24):
- ERG1 (squalene monooxygenase)
- ERG10 (acetyl-CoA C-acetyltransferase)
- ERG11 (sterol 14-demethylase)
- ERG12 (mevalonate kinase)
- ERG13 (hydroxymethylglutaryl-CoA synthase)
- ERG2 (C-8 sterol isomerase ERG2)
- ERG20 (bifunctional (2E,6E)-farnesyl diphosphate synthase/dimethylallyltranstransferase)
- ERG24 (delta(14)-sterol reductase)
- ERG25 (methylsterol monooxygenase)
- ERG26 (sterol-4-alpha-carboxylate 3-dehydrogenase (decarboxylating))
- ERG27 (3-keto-steroid reductase)
- ERG28 (Erg28p)
- ERG29 (Erg29p)
- ERG3 (C-5 sterol desaturase)
- ERG4 (delta(24(24(1)))-sterol reductase)
- ERG5 (C-22 sterol desaturase)
- ERG6 (sterol 24-C-methyltransferase)
- ERG7 (lanosterol synthase ERG7)
- ERG8 (phosphomevalonate kinase)
- ERG9 (bifunctional farnesyl-diphosphate farnesyltransferase/squalene synthase)
- HMG1 (hydroxymethylglutaryl-CoA reductase (NADPH) HMG1)
- HMG2 (hydroxymethylglutaryl-CoA reductase (NADPH) HMG2)
- MCR1 (cytochrome-b5 reductase)
- NCP1 (NADPH--hemoprotein reductase)
